LRRC36 (Homo sapiens): relations recorded in MSigDB transcription factor motif sets

LRRC36 has its expression controlled by GTF3A; TCF3; TFAP2C.